# protein heterotetramerization

Organism: Gallus gallus
Source: Gene Ontology annotations
Aspect: biological process
Evidence codes: IEA electronic annotation; ISS sequence or structural similarity

The formation of a protein heterotetramer, a macromolecular structure consisting of four noncovalently associated subunits, of which not all are identical.

Genes annotated directly (2):
- CPSF6 (cleavage and polyadenylation specific factor 6): involved in, ISS
- FARSA (phenylalanyl-tRNA synthetase alpha subunit): involved in, ISS

Genes annotated directly: involved in, IEA (6):
A0A8V0XGA7, CPSF7, NUDT21, PKD1, RRM1, RRM2

Identifier: GO:0051290
Synonyms: protein heterotetramer assembly; protein heterotetramer biosynthesis; protein heterotetramer biosynthetic process; protein heterotetramer formation
Parent terms: is a protein tetramerization; is a protein heterooligomerization
